CGE_295, allen brain
Homo sapiens, Human Reference Atlas ASCT+B tables

Located in: gray matter of forebrain
Organ: allen brain
References: Siletti, Kimberly et al. 2022. "Transcriptomic diversity of cell types across the adult human brain." bioRxiv. https://doi.org/10.1101/2022.10.12.511898; https://doi.org/10.1101/2022.10.12.511898

Gene markers (4):
CRH RP11-197H3.1 RXRG VIP
